# DDR2 (discoidin domain receptor tyrosine kinase 2)

Organism: Homo sapiens
Source: KEA3, GTEx.coexp library
Content: genes co-expressed with the kinase across GTEx samples

Co-expressed genes (300):
ABCA1, ABI3BP, ABL1, ACTN1, ACVR1, ADAM33, ADAMTS12, ADAMTSL1, ADGRA2, ADH5, AFAP1, AIDA, AKT1, AMOTL2, ANGPTL1, ANGPTL2, ANKFY1, ANO6, ANTXR1, ANTXR2, ANXA5, AOC3, AOX1, ARMCX1, ASPH,
ATG5, ATL3, ATP11C, ATP2B4, AXL, BAG2, BAZ1B, BMP1, BMPR1A, BTN2A3P, C1GALT1C1L, C1R, C1S, C2CD2, CALD1, CALHM2, CALU, CAV1, CAVIN1, CC2D2A, CCBE1, CCDC102A, CCDC50, CCDC69, CD276,
CD99, CHST14, CILK1, CLIC4, CLMP, CNPY4, CNTLN, COL15A1, COL4A2, COL5A1, COL5A2, COL6A1, COL6A2, COMMD6, COPZ2, CORO1C, CRK, CRTAP, CSF1, CTDSP2, CTSO, CYB5R3, CYBRD1, DAB2, DCP1B,
DIXDC1, DNAJC13, DPT, DPY19L4, DSE, DTWD1, ECE1, EFEMP2, EHD2, EMILIN1, EML1, ENAH, EPS8, ESYT2, ETAA1, EVC, EVC2, EXT2, FAM114A1, FAM20B, FAT4, FBN1, FBXL7, FER, FERMT2,
FGF2, FGFR1, FKBP7, FKBP9, FSTL1, GASK1B, GINM1, GJC1, GLI3, GLT8D2, GNG12, GNS, GOLPH3, GPC6, GPX8, HCG11, HFE, HOXB-AS1, HOXB2, HOXB3, HOXB4, HSPG2, HTR2B, IL6ST, ILK,
ISLR, ITGA1, ITGB1, ITPRIPL2, JCAD, KANK2, KCNK2, KCNMB1, KCTD10, KCTD3, KIF7, KIRREL1, KITLG, KLF7, KLHL20, LAMA4, LAMB2, LAMC1, LAMC1-AS1, LATS2, LEPROT, LGALS1, LIMS2, LINC00857, LINC01778,
LMOD1, LPP, LRCH2, LRP1, LRRC58, LRRN4CL, LYRM4-AS1, LZTS2, MAGI2-AS3, MARVELD1, MMP14, MPZL1, MRGPRF, MRGPRF-AS1, MSRB3, MXRA7, MXRA8, MYADM, MYL6, MYL9, MYLK, MYO1C, MYOF, NEK9, NFATC4,
NFYB, NID1, NME4, NRP1, NRP2, OLFML3, OSMR, OSTM1, PABPC5, PALLD, PARD3B, PARVA, PBRM1, PCDH18, PCDHGB7, PCYOX1, PDE5A, PDGFC, PDGFD, PDGFRA, PDGFRB, PDZRN3, PGM5, PHLDB2, PKD2,
PLSCR4, POGLUT2, POGLUT3, PPP1R12A, PRICKLE2, PRIMPOL, PRKD1, PRKD3, PRSS23, PTGFRN, PTPRG, PXDN, RAB13, RAB23, RAB34, RAP1B, RARRES2, RASSF8, RBM43, RBMS1, RBMS3, RBPMS, RECK, REEP3, REXO2,
ROCK1, ROR2, RRAS, RSU1, RTL8B, RYK, SAR1A, SBF2, SEC23A, SEMA3A, SEMA3C, SEPTIN10, SGCE, SH3D19, SH3PXD2B, SHC1, SLC12A4, SLC29A1, SLC66A3, SMARCE1, SMTN, SNTB2, SNX7, SNX9, SOCS5,
SPART, SRPX, SSC5D, STARD13, STK3, STON1, STX2, STXBP4, SYDE1, SYDE2, TACC1, TBC1D19, TBC1D2B, TCF12, TGFB1I1, TGFBR2, TGFBR3, TIMP2, TLCD2, TLN1, TLR3, TMEM14C, TMEM200B, TMEM50A, TMTC1,
TOR1AIP1, TRIOBP, TSHZ3, TSPAN4, TTC23, TTC28, TUBB6, TWSG1, TXNRD1, UBE2Q2, UBE2Q2P1, VAT1, VCL, VGLL3, VSTM4, WWTR1, XYLT1, YAP1, ZBTB8A, ZEB1, ZFHX4, ZNF219, ZNF322, ZNF354C, ZNF665
